ADCY3 (Homo sapiens): relations recorded in curated interaction databases

ADCY3 interacts with ABCA2 (BioGRID) [PMID 33961781]; ADRB2 (BioGRID) [PMID 24561123]; ANKMY2 (IntAct/BioGRID) [PMID 28514442, 33961781]; APEX1 (BioGRID) [PMID 28986522]; AQP9 (BioGRID) [PMID 33961781]; ASIC4 (IntAct/BioGRID) [PMID 28514442, 33961781]; C1orf43 (BioGRID) [PMID 33961781]; C3orf52 (BioGRID) [PMID 33961781]; CAMK2G (HPRD) [PMID 8798667]; CAV1 (BioGRID) [PMID 34079125]; CCDC107 (BioGRID) [PMID 33961781]; CD79B (IntAct/BioGRID) [PMID 28514442, 33961781]; CHRNB4 (BioGRID) [PMID 33961781]; CIB2 (BioGRID) [PMID 33961781]; CLRN2 (BioGRID) [PMID 33961781]; CNGA3 (IntAct/BioGRID) [PMID 28514442, 33961781]; CYP19A1 (BioGRID) [PMID 33961781]; CYP26B1 (BioGRID) [PMID 33961781]; DCST1 (BioGRID) [PMID 33961781]; HNRNPL (BioGRID) [PMID 28611215]; IL17RC (IntAct/BioGRID) [PMID 28514442, 33961781]; IZUMO1 (IntAct/BioGRID) [PMID 28514442, 33961781]; KCNA5 (IntAct/BioGRID) [PMID 28514442]; KCNE3 (BioGRID) [PMID 33961781]; KCNMB3 (BioGRID) [PMID 33961781].
ADCY3 interacts with KLRC2 (BioGRID) [PMID 33961781]; KRAS (BioGRID) [PMID 34079125]; LGALS3 (IntAct/BioGRID) [PMID 26186194, 28514442, 33961781]; LHFPL1 (BioGRID) [PMID 33961781]; LYN (BioGRID) [PMID 34079125]; MARCHF4 (BioGRID) [PMID 33961781]; MS4A15 (BioGRID) [PMID 33961781]; MTNR1B (IntAct/BioGRID) [PMID 26514267]; OR10H1 (BioGRID) [PMID 33961781]; PCDHB3 (BioGRID) [PMID 33961781]; PCDHGA5 (IntAct/BioGRID) [PMID 28514442, 33961781]; PIGH (BioGRID) [PMID 33961781]; POPDC2 (BioGRID) [PMID 26186194]; PTCH2 (BioGRID) [PMID 33961781]; RAB35 (BioGRID) [PMID 34079125]; RELT (BioGRID) [PMID 33961781]; RHOB (BioGRID) [PMID 31871319, 34079125]; RIGI (BioGRID) [PMID 32513696]; RXFP1 (BioGRID) [PMID 33961781]; SLC17A2 (IntAct/BioGRID) [PMID 28514442, 33961781]; SLC30A2 (BioGRID) [PMID 33961781]; SLC4A8 (IntAct/BioGRID) [PMID 28514442, 33961781]; STOML3 (HPRD) [PMID 12122055]; STUB1 (BioGRID) [PMID 33961781]; TCIRG1 (BioGRID) [PMID 33961781].
ADCY3 interacts with TLCD3A (BioGRID) [PMID 33961781]; TLR9 (BioGRID) [PMID 33961781]; TMEM9B (BioGRID) [PMID 33961781]; TSPAN17 (BioGRID) [PMID 33961781]; TTYH1 (BioGRID) [PMID 33961781]; VIRMA (BioGRID) [PMID 29507755]; ZDHHC12 (BioGRID) [PMID 33961781].